Organism: Danio rerio
Source: ZFIN single-gene phenotypes, by affected structure or process
Aspect: biological process

Genes whose perturbation gives this phenotype (1):
- chd2 (chromodomain helicase DNA binding protein 2): (increased frequency) WT + MO1-chd2 ZDB-PUB-240825-12

Phenotype: action potential initiation
The initiating cycle of an action potential. In vertebrate neurons this typically occurs at an axon hillock. Not all initiated axon potentials propagate.
Identifier: GO:0099610
Synonyms: action potential firing; action potential triggering
Parent terms: is a action potential
